microRNA set: Gje1
Species: Mus musculus
Database: miEAA, miRTarBase mature

microRNAs (14):
- mmu-miR-1195
- mmu-miR-1199-5p
- mmu-miR-139-5p
- mmu-miR-298-5p
- mmu-miR-3082-5p
- mmu-miR-3089-5p
- mmu-miR-3102-5p
- mmu-miR-323-5p
- mmu-miR-5135
- mmu-miR-546
- mmu-miR-709
- mmu-miR-759
- mmu-miR-804
- mmu-miR-876-5p
